Organism: Bos taurus
Source: Gene Ontology annotations
Aspect: molecular function
Evidence codes: IEA electronic annotation; ISS sequence or structural similarity

Genes annotated directly (1):
- RIDA: enables, ISS; IEA

GO term: 2-iminobutanoate deaminase activity
Catalysis of the reaction: 2-iminobutanoate + H2O = 2-oxobutanoate + NH4+.
Identifier: GO:0120242
Parent terms: is a 2-iminobutanoate/2-iminopropanoate deaminase activity
